Set: T-cell lymphoma 1A
Species: Homo sapiens
Database: Enrichr library Rare Diseases AutoRIF ARCHS4 Predictions
Set type: genes associated with a disease
Resource: https://amp.pharm.mssm.edu/geneshot/

Genes (200):
TTC7A GRK2 PTPN6 TRAF1 TNFRSF14 GAK DOT1L OGFR PPP6R1 ARAP1 LCP1 ARHGAP30 HNRNPUL1 ABCC1 CLASRP DNM2 KHSRP RIN3 DOCK2 TLN1 MAPKAPK2 ARHGEF18 PRMT2IP BRD2 UPF1
CSK CCDC88C STAT5B NOP9 GNAI2 EML3 HCLS1 DOCK8 NLRC5 PIM3 CRTC2 GRAMD1A CSNK1G2 ACIN1 HCFC1 UBR4 PIK3CD SRCAP ARHGAP4 TAP1 IL4R RELB LAPTM5 SUN2 TICAM1
TNIP1 ARHGAP27 UBTF SYVN1 IL10RA NCKAP1L CARMIL2 ZNF316 CORO1A NUP210 U2AF2 CYTH1 SMCR8 ADCY7 KDM5C ADAR ATP2A3 SH3BP1 PTK2B STAT5A USP19 TEP1 TNFRSF1B UNC13D ZC3H12A
SART1 PARP10 RAPGEF1 MYO9B PACS1 ARHGEF1 SZRD1 STK40 MOGS DENND4B SETD1A MTA2 TMC6 SEPTIN9 FAM53B RPS6KA1 NDOR1 FBRS PTBP1 PIM1 ZNF646 HDAC7 NBEAL2 DHX37 POM121
TMEM259 TRIM25 WIPF1 KDM2A XAB2 ETS1 PHRF1 DHX38 DCAF15 HIRA ABCA7 KLF13 CTDSP1 SBNO2 AKNA PBX2 TRAPPC10 SBF1 NOP53 PIK3R5 FMNL1 ANAPC2 NRROS VASP ELF4
CLCN7 STXBP2 DIAPH1 GATAD2A SPN RAVER1 ARHGEF2 POLG MED25 TGFB1 ELL RASSF5 SF1 BAG6 ZNF865 ZDHHC5 CMTR1 ATXN7L3 BCL3 NFKB2 KHNYN MED15 UNC93B1 SRRM2 EHD1
TYK2 UBALD2 LRCH4 ARHGAP45 PRKCD GMIP PHF19 NADK LENG8 SIPA1 AP5B1 MSN USF2 MLLT6 IKZF1 SUPT6H WDTC1 KMT2B WDR81 FURIN CPSF7 TCIRG1 ATXN2L SF3A2 MKNK2
ZNF592 EHBP1L1 TRAPPC14 CNOT3 STAT6 MYO1G PTPN1 SYMPK REXO1 ISY1-RAB43 PRRC2A SMAP2 RAB35 BAZ2A LMNB1 MAN2B1 GRK6 KLF16 PPP1R18 WAS LDB1 HNRNPL APH1A SRRT MGAT1
